# canonical Wnt signaling pathway

Organism: Gallus gallus
Source: Gene Ontology annotations
Aspect: biological process
Evidence codes: IBA biological aspect of ancestor; IDA direct assay; IEA electronic annotation; ISO sequence orthology; ISS sequence or structural similarity; NAS non-traceable author statement

A type of Wnt signaling pathway in which Wnt binding to its receptor on the surface of a target cell results in the by propagation of the molecular signals via beta-catenin, and end with a change in transcription of target genes. In this pathway, the activated receptor signals via downstream effectors that result in the inhibition of beta-catenin phosphorylation, thereby preventing degradation of beta-catenin. Stabilized beta-catenin can then accumulate and travel to the nucleus to trigger changes in transcription of target genes.

Genes annotated directly (8):
- FZD4 (frizzled class receptor 4): involved in, IBA; IEA; ISO PMID:11044615
- GATA3 (GATA binding protein 3): involved in, ISS; IEA
- WNT2B (Wnt family member 2B): involved in, IDA PMID:12490564; IDA PMID:16854977; IBA
- BCL9 (BCL9 transcription coactivator): involved in, IEA; IBA
- RECK (reversion inducing cysteine rich protein with kazal motifs): involved in, ISS
- WNT3A (Wnt family member 3A): involved in, IDA PMID:17488271; NAS PMID:9596583; NAS (part of limb morphogenesis) PMID:9596583; IEA
- BCL9L (BCL9 like): involved in, IEA; IBA
- WNT4 (Wnt family member 4): involved in, ISS; IBA

Genes annotated directly: involved in, IBA; IEA (18):
CTNNB1, DIXDC1, DVL1, FZD1, FZD10, FZD2, FZD3, FZD7, FZD8, PYGO1, SFRP1, SFRP2, TCF7L2, WNT2, WNT7B, WNT8A, WNT8B, WNT9B

Genes annotated directly: involved in, IEA (12):
- LRP5 (LDL receptor related protein 5)
- CAV1 (caveolin 1)
- EP300 (E1A binding protein p300)
- LRP6 (LDL receptor related protein 6)
- WNT3 (Wnt family member 3)
- ADGRA2 (adhesion G protein-coupled receptor A2)
- AXIN2 (axin 2)
- SIAH1 (siah E3 ubiquitin protein ligase 1)
- A0A8V0YHD2
- SIAH2 (siah E3 ubiquitin protein ligase 2)
- DISC1 (disrupted in schizophrenia 1)
- EDNRB (endothelin receptor type B)

Genes annotated directly: involved in, IBA (18):
FRZB, WNT9A, WNT11B, WNT11, TCF7L1, FZD5, FZD9, LOC395991, SFRP4, LOC417741, TCF7, DVL2, WNT6, JUP, PYGO2, WNT5B, FZD6, SFRP5

Shown not to apply (1):
- WNT3A : involved in, IDA PMID:17488271

Identifier: GO:0060070
Synonyms: canonical Wnt receptor signaling pathway; canonical Wnt-activated signaling pathway; Wnt receptor signaling pathway through beta-catenin; Wnt receptor signaling pathway via beta-catenin; Wnt receptor signalling pathway through beta-catenin
Parent terms: is a Wnt signaling pathway
